# lissencephaly 9 with complex brainstem malformation

Organism: Homo sapiens
Source: Alliance of Genome Resources disease annotations
Evidence codes: IAGP association of genotype and phenotype

A lissencephaly characterized by global developmental delay, impaired intellectual development with poor or absent speech, pachygyria, lissencephaly, and malformation of the brainstem that has material basis in heterozygous mutation in the MACF1 gene on chromosome 1p34.3.

Associated genes (1):
- MACF1 (microtubule actin crosslinking factor 1): implicated, IAGP

Identifier: DOID:0112228
Synonyms: LIS9; lissencephaly 9; lissencephaly with brainstem hypoplasia; lissencephaly with decussation defect; posterior-predominant lissencephaly-broad flat pons and medulla-midline crossing defects syndrome; spectraplakinopathy type I
Parent terms: is a lissencephaly; is a autosomal dominant disease
